FOXD1 (forkhead box D1)
Homo sapiens, DoRothEA, low-confidence levels D and E

Confidence scale: A (highest, curated) to E (lowest, predicted from motifs or co-expression)

Confidence E, positive mode of regulation (498):
EGFR, ZNF583, ZNF518A, MLLT10, TCEANC, KDM2A, OCRL, EDNRB, OR2AT4, KCNK12, UGT2A1, ADRA1D, SOD3, LINS1, CLDN8, PRUNE2, TEX14, SIN3A, PGF, TMPRSS4, LIFR, NKAIN4, HK1, DAB1, ELFN2,
AUNIP, CNOT1, EHBP1L1, ACIN1, KANK2, POLR2G, AMTN, POU3F2, PAGE3, NOL4, PRKACB, IL38, APC, CDKL3, NIN, WRAP73, BLTP1, CCDC112, CD80, LIMCH1, MRPL32, VSTM2A, USP54, SHKBP1, MRPL45,
BMP7, SLC5A6, KCNRG, EIF6, SMARCAD1, FOXRED2, ZSCAN31, GBE1, ENPP6, PLP1, HOXC4, ZAP70, TBX18, RASGEF1C, NRAP, LIPI, PROK1, ZNF397, MBNL2, C11orf71, OR11G2, SPATA7, GORASP1, HDAC7, ABR,
ANGPTL7, UNC5D, TANC2, PAPOLG, H3C6, BCR, PCDHB9, UBA1, NBAS, PABIR3, ELAVL3, SOX2, NTN1, RORA, FZD2, CDS1, DNAJC6, UBR4, ABCD2, AUH, OR6C2, SLC6A13, PIGK, SNAPC3, MID1,
VIM, SLC9B1, NRXN1, SFRP5, PPIL1, RNF185, IL4R, CCDC174, FUT1, RYR1, KANK1, LAMC3, KLRC2, SPTBN4, URI1, STEAP1, HKDC1, CNBD1, PRIMA1, PPM1N, DNASE2B, LLPH, ARHGAP29, ABLIM1, GALNT14,
SLC9C1, TIMM8B, RAD54L2, PRR27, BMP3, OR4C12, SLCO2B1, PARP6, SORBS3, ZNF579, SNX12, PTBP2, TNPO1, FAM169BP, DNAAF1, CXCL8, FOXRED1, NXPE1, KRIT1, PRX, PURG, FGGY, LTA, NCAM2, STEAP1B,
C21orf140, JMJD1C, KLF5, TRAPPC8, ADGRG7, CNRIP1, NEDD4L, OR1D2, GLYATL3, KRTAP1-5, ZNF250, KLRK1, PCNT, BNC2, TIMM17B, NAT1, SAMD3, UBE2V1, IQSEC1, ATR, CLDN19, LMTK1, HOXC5, VWA3B, DHRS3,
C18orf32, ZNF536, SORT1, TGIF1, GALNT18, ARHGAP6, GLI1, SLC38A2, ALMS1, CADM3, FOXC1, CTNNBL1, GAS2L2, FANCI, HFM1, FOXD2, DROSHA, CPA2, TUBGCP6, ZNF85, SLC2A1, PTGR3, ADGRA1, UBR7, H2BC15,
DCC, CDH19, ADGRV1, NIPSNAP3A, COMMD5, CEP63, INPP4B, TELO2, DACT1, REPS1, EMILIN3, SPACA1, LPCAT2, HOXA6, OR52J3, C2, SORCS1, SOS2, APOD, PBX4, CHM, TASL, PRRG4, GCGR, SEPTIN10,
LIMA1, TBC1D1, EIF2AK4, AKAP6, SGCZ, SLCO1B7, MINDY4, COL1A2, VAPB, IL16, SIN3B, AGMO, MTRFR, DPF3, CNTN3, VIRMA, RNF17, ZMYM2, RC3H2, CFB, TRIO, NR2F1, HGD, OR7D2, SRSF5,
CALD1, DHRS13, SLC25A13, UBD, FSTL3, MRTFA, SYBU, GTF2F2, MYLK3, RNF216, MLIP, TSPAN18, OR6C76, B4GALT2, MYEF2, NT5M, RHOH, SHOX2, DTHD1, F10, LYPD4, FZD3, TMPPE, NT5DC1, IL1R2,
LRRD1, TIA1, BAIAP2L2, ATP6AP2, PTX4, KDM4C, ZC3H14, DENND2B, GAS2, DNAJC21, LY6H, DNAH12, FOXO3, ADAP1, MPZ, TNNC1, CROT, GARNL3, SLC34A3, TMEM132B, ALKBH8, TENM2, EVA1B, GLIS1, ZMYM5,
SCUBE1, MTMR14, GRM4, TAGLN, ADGRL3, ZNF609, PUDP, TP53I11, TTC39B, ZC3H13, HOXC12, OMA1, SHISA6, DIP2A, AGAP5, SEL1L3, CADPS, MED15, SLC41A2, CSF3R, DLC1, MT3, USP47, ABTB3, KIF1A,
FHL1, SLC25A32, EBF2, WDR13, CNTN4, HOXC6, DYDC2, CCDC146, AACS, UGT2B15, HEATR6, SLCO1B3, SHISA3, PTCH1, NR2F2, C14orf93, ARID2, BRAP, RASL12, UNC13C, FGD6, DDX5, SMAD7, VPS4B, TXNRD1,
ZW10, F9, TRAPPC2, URGCP, CNOT10, JMY, DPP8, SPDYE4, ARL6, UBA5, MEOX2, SAXO2, OR8D1, ABCB7, CSN1S1, LDB2, PHF3, GZMK, SMCHD1, MYB, OR4K14, PPP1R9A, IPO13, SMAP2, HDDC2,
ROBO4, PAK3, CYP7B1, CRLF1, WWOX, ERC2, SBF2, ST6GALNAC1, SMYD4, PARP11, WDPCP, CIMIP2A, OR11H4, HPGDS, UPF1, OR1K1, ABCA10, EN1, TECTB, RNF111, YIPF4, MAGI2, MMP13, C10orf90, PCDHA13,
HCN1, NCMAP, APRG1, ADAMTSL5, SBNO1, HOPX, THAP1, PLAC1, STEAP2, MIMS2, DEPP1, TBX1, HS6ST2, TERB2, YTHDC1, PRORY, NUP85, GLB1, SEC23A, PRKAR2B, SEC63, NDUFA9, RIOK3, TSHZ3, RAD21,
PDPN, SPATA6L, ALLC, GRM5, ANKDD1A, PPEF2, FOXP1, SLC41A3, PIK3CG, DRP2, DSCR8, MTRF1, TBC1D31, SPDYE3, KRTAP9-1, NLRP11, ACSL5, GCNA, DOCK9, SRP54, NECAB3, DACT3, B3GAT1, IDO2, FANCE,
MUC22, BCL2L14, ARHGEF25, SLITRK1, OR56A3, ATP2C1, CLIC5, FAIM2, CRHBP, URGCP-MRPS24, SPDYE6, CDV3, DRD3, GRHL3, CRLS1, CLUL1, DEPDC7, PTGDS, ALG6, POU3F1, KLHL4, KIAA1328, SUB1, VPS13B, ZNF573,
FGF20, CLCA1, PRLR, KLRC3, CDC42EP1, TBC1D30, ATP4A, MYOCD, FOSL2, GPR183, ISX, PTK2B, KRTAP23-1, GSTCD, ADARB1, ANAPC5, RPN2, BTBD9, CMSS1, PEG3, FGD3, MAFK, EXOSC2
